microRNA set: positive regulation of lymphocyte proliferation
Species: Mus musculus
Database: miEAA, miRPathDB GO Biological process mature

microRNAs (7):
mmu-miR-509-5p, mmu-miR-378a-3p, mmu-miR-3078-5p, mmu-miR-152-3p, mmu-miR-148a-3p, mmu-miR-1960, mmu-miR-148b-3p
